Kinase: PAK1 (p21 (RAC1) activated kinase 1)
Species: Homo sapiens
Database: KEA3, Cheng.KSIN library
Content: kinase-substrate interactions compiled by Cheng and colleagues

Substrates (98):
ABI2, ARHGAP20, ARHGDIA, ARHGEF2, ARPC1B, ARRDC4, ASAP3, AURKA, BAD, BCL3, BPNT1, BRAF, CAMKK1, CSAG2, CSNK1G2, CSRP3, CTBP1, CTTN, CXXC1, DAXX, DYNLL1, EIF4A3, EIF4H, ELF3, ESR1,
EXOSC5, FGR, FLNA, FOXL2, FOXN3, FXR1, GIT1, GNAZ, GRK5, H3C1, HCLS1, HNRNPK, ILK, IRF3, ITGB3BP, KCNIP4, KIF2C, LIG1, LIMK1, MAGEA2B, MAGEA9, MAP2K1, MAP3K1, MAP3K7CL, MAPK12,
MAPK7, MAX, MBNL3, MDFI, MDM4, MEN1, MTA1, MYL9, MYLK, MYOD1, NACC2, NF2, NFATC4, OTUD7B, PA2G4, PCBP1, PGAM1, PGM1, PHB2, PLK1, PPP1R13L, PPP2R1A, PRDM1, PRIM2, PRKACA,
PXN, RAF1, RBM46, RPS6KA2, RUNX1T1, SMAD3, SNAI1, SOX10, SP140L, SPEN, SRSF1, STK16, STMN1, TBCB, TRIM16, UPK3A, VIM, WDR45B, ZBTB44, ZCCHC8, ZDHHC11, ZHX1, ZNF396
